Organism: Aspergillus nidulans FGSC A4
Source: Gene Ontology annotations
Aspect: biological process
Evidence codes: IEA electronic annotation

Genes annotated directly (3):
- ANIA_02238 (putative DnaJ domain protein Psi): involved in, IEA
- hulA: involved in, IEA
- npl4 (nuclear protein localization protein 4): involved in, IEA

GO term: mitochondria-associated ubiquitin-dependent protein catabolic process
The chemical reactions and pathways resulting in the breakdown of proteins transported from mitochondria and targeted to cytoplasmic proteasomes for degradation as a response to oxidative stress conditions.
Identifier: GO:0072671
Synonyms: MAD; mitochondria-associated protein catabolic process; mitochondria-associated protein degradation; mitochondrion-associated protein catabolic process
Parent terms: is a proteasome-mediated ubiquitin-dependent protein catabolic process
